Organism: Schizosaccharomyces pombe
Source: PomBase single-locus phenotype annotations

Genes whose perturbation gives this phenotype (2):
- leo1 (RNA polymerase II-associated Paf1 complex protein Leo1): leo1::Hermes (disruption, Not assayed or wild type, Chromatin immunoprecipitation experiment) PMID:26518661
- epe1 (Jmjc domain-containing protein Epe1): epe1-1 (unknown, Not assayed or wild type, reporter gene assay) PMID:12773576

Phenotype: increased spatial extent of heterochromatin assembly at protein coding gene
A cellular process phenotype observed in the vegetative growth phase of the life cycle in which heterochromatin is assembled over a larger portion of the chromosome than normal in regions containing protein-coding genes.
Identifier: FYPO:0006990
Synonyms: increased spatial extent of heterochromatin assembly at protein coding gene during vegetative growth; increased spatial extent of heterochromatin formation at protein coding gene
Parent terms: is a increased spatial extent of heterochromatin assembly
